# ADAM21

Organism: Homo sapiens
Source: Enrichr library BioPlex 2017
Set type: proteins that physically interact with the named protein or belong to its complex
Resource: http://bioplex.hms.harvard.edu/

Genes (26):
- ACTA2 (actin alpha 2, smooth muscle)
- AMIGO1 (adhesion molecule with Ig like domain 1)
- ANKRD46 (ankyrin repeat domain 46)
- ASPHD2 (aspartate beta-hydroxylase domain containing 2)
- CANX (calnexin)
- CCPG1 (cell cycle progression 1)
- CHSY3 (chondroitin sulfate synthase 3)
- DHFR2 (dihydrofolate reductase 2)
- EGFL7 (EGF like domain multiple 7)
- GNB2 (G protein subunit beta 2)
- GOLGA5 (golgin A5)
- GPC4 (glypican 4)
- HLA-B (major histocompatibility complex, class I, B)
- HSPA5 (heat shock protein family A (Hsp70) member 5)
- ITGB5 (integrin subunit beta 5)
- LCLAT1 (lysocardiolipin acyltransferase 1)
- LRFN3 (leucine rich repeat and fibronectin type III domain containing 3)
- LRP10 (LDL receptor related protein 10)
- LRRC3 (leucine rich repeat containing 3)
- MANF (mesencephalic astrocyte derived neurotrophic factor)
- PCSK1N (proprotein convertase subtilisin/kexin type 1 inhibitor)
- PDF (peptide deformylase, mitochondrial)
- PLXNA2 (plexin A2)
- PLXNB2 (plexin B2)
- SCGB1D1 (secretoglobin family 1D member 1)
- VEGFB (vascular endothelial growth factor B)
